microRNA set: PPM1B
Species: Homo sapiens
Database: miEAA, NPInter mature

microRNAs (98):
hsa-miR-106b-3p, hsa-miR-1258, hsa-miR-1269a, hsa-miR-1284, hsa-miR-1297, hsa-miR-1298-5p, hsa-miR-1306-3p, hsa-miR-1323, hsa-miR-141-3p, hsa-miR-146a-3p, hsa-miR-146b-3p, hsa-miR-16-2-3p, hsa-miR-182-3p, hsa-miR-186-3p, hsa-miR-195-3p, hsa-miR-200a-3p, hsa-miR-200b-5p, hsa-miR-200c-3p, hsa-miR-20b-3p, hsa-miR-2115-3p, hsa-miR-216a-3p, hsa-miR-216b-5p, hsa-miR-221-3p, hsa-miR-25-3p, hsa-miR-26a-2-3p,
hsa-miR-26b-3p, hsa-miR-300, hsa-miR-302a-3p, hsa-miR-30a-3p, hsa-miR-30b-3p, hsa-miR-30c-1-3p, hsa-miR-30d-3p, hsa-miR-30e-3p, hsa-miR-3117-3p, hsa-miR-3120-3p, hsa-miR-3149, hsa-miR-32-3p, hsa-miR-320a-3p, hsa-miR-320b, hsa-miR-320c, hsa-miR-320d, hsa-miR-323b-3p, hsa-miR-338-3p, hsa-miR-361-3p, hsa-miR-363-5p, hsa-miR-365a-3p, hsa-miR-367-3p, hsa-miR-370-3p, hsa-miR-374a-3p, hsa-miR-374b-3p,
hsa-miR-378a-3p, hsa-miR-378b, hsa-miR-378c, hsa-miR-380-3p, hsa-miR-381-3p, hsa-miR-421, hsa-miR-422a, hsa-miR-4263, hsa-miR-4272, hsa-miR-4275, hsa-miR-429, hsa-miR-489-3p, hsa-miR-501-3p, hsa-miR-502-5p, hsa-miR-510-5p, hsa-miR-512-3p, hsa-miR-513a-3p, hsa-miR-513c-5p, hsa-miR-514b-3p, hsa-miR-539-5p, hsa-miR-545-3p, hsa-miR-548a-3p, hsa-miR-548a-5p, hsa-miR-548b-3p, hsa-miR-548c-3p,
hsa-miR-548d-3p, hsa-miR-548e-3p, hsa-miR-548f-3p, hsa-miR-548h-5p, hsa-miR-548i, hsa-miR-548j-5p, hsa-miR-548n, hsa-miR-548w, hsa-miR-548x-3p, hsa-miR-559, hsa-miR-563, hsa-miR-576-3p, hsa-miR-589-3p, hsa-miR-590-3p, hsa-miR-617, hsa-miR-645, hsa-miR-649, hsa-miR-659-3p, hsa-miR-664a-3p, hsa-miR-889-3p, hsa-miR-92a-1-5p, hsa-miR-92b-3p, hsa-miR-93-3p
